# TEAD1 (TEA domain transcription factor 1) (part 3 of 7)

Organism: Homo sapiens
Source: GTRD 20.06
Method: at least one ChIP-seq meta-cluster of the factor in the promoter, -1000 to +100 bp from the transcription start site

Bound genes, continued:
RN7SKP235, AKTIP, FHIP1A-DT, FAR2, AC111149.1, TM9SF2, TLN2, SLC45A4, CACNA2D4, ATF3, SEMA4A, ENSG00000200084, SUSD2, IFT46, ENSG00000275674, MARK2P19, KRTAP2-4, BIRC6, ENSG00000272562, STIM2, DENR, ENSG00000227907, RARA, AC009961.1, PI4KB,
GCN1, NIN, LOC101927434, AC005703.1, NRAV, APP, NID1, MAPK11, STEAP2-AS1, WARS2-AS1, ENSG00000282413, TNFRSF14, SRXN1, ZNF876P, TRAF2, MT-TM, TMPPE, RANGRF, C10orf67, ENSG00000244153, RGL1, AC083801.2, NHLRC1, NDUFAF6, ENSG00000225297,
ENSG00000225046, BTBD18, UBLCP1, CNBD2, METRNL, PLK1, ERP29, RNA5SP212, LOC100421775, MIR26B, DNAJC18, MIDN, GPT2, NUDT16L2P, AC092067.1, SEPTIN5, CREG1, PCNX2, TMEM161A, ZNF675, DOCK10, RAVER1, SNHG19, CACNB4, ENSG00000269546,
PRKAA1, KATNIP, ENSG00000205312, MTCL2, ENSG00000259943, ENSG00000256196, SLBP, DRAXIN, ID3, BRSK2, ADCY9, ENSG00000231294, ENSG00000279836, EPAS1, RNY1P1, ENSG00000254170, FKTN-AS1, PLBD1, ENSG00000251184, LAIR1, ENSG00000234713, SFTPA2, IVL, TTTY14, PTGES3,
ADCY6, ENSG00000228782, ALB, CCDC32, LINC03122, ENSG00000254552, CHERP, ENSG00000216364, TMEM187, ENO1-AS1, SLN, CASP3, CALB1, MAML2, LOC105370941, PEDS1, DKFZP434A062, RNVU1-19, RAN, ENSG00000279093, MPLKIP, TTC6, NR1D1, ZNF782, CORO6,
RAB11FIP2, AC004917.1, LITATS1, ENSG00000151067, TROAP, RPS16, PLXDC2, ATP13A1, CKMT2, POLR3H, ADNP, AC105046.1, USP38-DT, CLIC3, LOC124903587, AC018553.2, SNORD95, SNORD60, HEG1, VPS37A, LINC00499, MIR3165, AC011491.3, SPATA33, RNF144A,
OPRL1, RGS10, MTFR1L, PHKB, C9orf40, ENSG00000271855, RBSN, TRAM1, FLJ13224, CNOT8, ANK1, BMP2K, AL121672.3, CBX5, PRXL2C, ANKRD19P, TLE1-DT, GLCCI1, RGS22, MPP1, NEIL2, FAM161B, DCPS, PLCD1, TRAV21,
DDX42, BBS10, CYMP, NSA2, DMTN, TRPT1, AC068473.5, SYN1, LINC01260, RPF2, ELOA, PMVK, ENSG00000235494, TPO, SAMD9, IRX2, REXO5, USP33, RNU6-409P, HECW2, H1-8, DHRS2, AC112907.3, TG, PLD6,
MMACHC, NRG1, FBXO2, AC020765.2, LIMCH1, C16orf96, ENSG00000272162, RBM15-AS1, ENSG00000255966, NOCT, UBAP2, POLR2L, AC100791.1, NFIB-AS1, ENSG00000235645, MAP3K9, SPDYA, TPST1, HYCC1, SAMD10, ENSG00000239719, AC087164.1, KCTD5, IMPA1, RAB5IF,
ENSG00000258851, ENSG00000271949, ENSG00000260213, GATA2, ENSG00000275502, LOC107986277, MBL2, ENSG00000268173, FZD7, ZNF572, PIGF, CTTNBP2, NUDT19P5, DYNLL2-DT, PPP6R2, MSI2, CD36, D2HGDH, ZFP69, OCLN, ENSG00000278400, ENSG00000178734, SEMA4B, FANCL, TMEM179B,
LINC02274, TMEM51, AC008763.1, CHMP7, LOC105373888, ENSG00000273782, NKAIN1, TBK1, ATXN7, DDB1, NDP, CACHD1, NAA50, ERCC2, AL513321.2, NPDC1, AL445685.1, GTF2IP11, ENSG00000250496, LMTK2, NR2E1, RPS2, BZW1, AC007250.1, ENSG00000229276,
DIS3L, AL162430.2, NRXN1, AL080276.2, ALG10, RETREG2, MGAT4A, ENSG00000259348, CDK8, RUMY2, RPL39, MCL1, ENSG00000256164, AC114271.1, ZNF28, AL161937.1, MAGOHB, GPAT4, ARPP19, ENSG00000225975, IMMT, ANAPC1, TSPAN12, MALSU1, IVD,
TMEM108, DNAJC5B, ENSG00000232931, CBR4, TUFT1, MRPS11, STAG3, PSD, PIGS, DAPP1, LYPLA2, ICE1, CPEB2-DT, MNAT1, TMEM266, TUBB6, ADAMTSL1, KLHL38, THBS1, AURKA, AC114730.1, MMP28, MVB12A, ENSG00000280537, ENSG00000233836,
MRRF, CLHC1, SMAD2, SAFB, CDH23, SFMBT2, AC037486.1, PSMG4, SERPINB7, KIDINS220, ENSG00000249746, MIR325HG, POU6F2, CAPRIN2, PLEKHG4B, LINC01322, RNU6-745P, UCP2, CD4, DRAM1, EEF2KMT, ENSG00000232212, WWC2-AS2, NT5C1A, LMNB1-DT,
MT-TN, NPTX1, TRIM39, ZNF780A, ENSG00000125695, MYCBP2, AC006305.1, ENSG00000273472, TRIDDENT, LOC101060035, KHDC4, ENSG00000196114, S100P, ENSG00000234091, DRAP1, ADA, RPP30, ITM2B, TIMM22, AP003469.3, SHISA7, TSR3, IAH1, UBXN11, ENSG00000236750,
DMGDH, ENSG00000233806, PPP1CA, EDRF1-AS1, SUPT7L, COL5A2, APOA2, PTPRG-AS1, NR2C2, CLDND1, MED26, AC021979.2, WSB1, USH1C, FILNC1, ENSG00000227038, ENSG00000269307, ATP5PB, TRMT112, CD34, ENSG00000279469, ENSG00000260000, WDR17, ENSG00000253677, MTCH2,
RHOT1, AC010463.3, DDX11L10, SERF2, FRAT1, AL162151.1, LINC02436, CIDECP1, PHLDA2, MPPE1, KLLN, PMEPA1, AL365436.2, SLC16A3, UBXN4, CPSF2, CCNL2, SLU7, PRMT5, SDHC, ENSG00000261459, SPAG1, ANKRD44, RASGEF1A, H4C3,
NETO2, AC004471.1, ENSG00000251298, KCTD17, COASY, UBE2V1, NCBP2AS2, SLC30A3, SIRT6, TECPR1, AC026458.2, PHLDB2, AC009269.5, TADA1, CAST, USP3, GCHFR, LETR1, TMED5, SPOCK1, TBL1XR1, AL645608.1, DOK6, TM9SF4, ABCB9,
ZNF649, LINC01607, ANKRD36B, ENSG00000214200, ENSG00000255508, ZNF143-AS1, CDC50A, ABCA10, SLC39A11, THAP5, EIF3M, EGFLAM, ENSG00000229979, USP1, MAP3K2-DT, NOLC1, LINC00494, ADAD2, AC079598.1, ZMYM5, HOXC13-AS, FOLH1, FIGNL1, SVIP, TTK,
RAB1A, RIC8B, MIR1260B, MYL12-AS1, POLR2C, LGALS1, ENSG00000249934, MIR6882, MOB3B, PYY2, DAG1, ZNF586, BCL3, RANBP6, CCDC85C, ENSG00000280671, AL132711.1, ZFAND5, EIF2S1, ENSG00000242602, RPL41, SMG1P3, GDI1, RNU6-360P, TBPL1,
SLC22A31, ZSWIM9, PTPRH, RADIL, PTPRC-AS1, DLAT, ENSG00000274798, ZNF518A, LINC02210, LINC02541, LRRC57, AP2S1, PMF1, DRD3, DNA2, GPRC5B, HYKK, AGTPBP1, AC053503.5, DPP6, ZNRF1, AF127577.3, MGAT5, GAN, ENSG00000257912,
PTTG1IP, GLRA3, ENSG00000264488, AL691403.2, CDC23, CUL3, CLPP, PTGES3L, SMPD2, DLGAP4-AS1, FCRLB, ENTR1, ZNF775, LIG4, CAPS2, RPL9P12, PCTP, C20orf203, PHF13, ENSG00000224727, ENSG00000263293, MECOM, RNU6-8, ENSG00000253541, ENSG00000280073,
ENTPD6, SC5D, ELAC2, HPR, FCSK, AC019209.2, MIR7156, MIR4492, TRMU, RBM12B, P3H4, ENSG00000237004, POC5, EI24, CTSD, SPTB, PIK3IP1, ENSG00000166848, SLC35F5, FYTTD1, ENSG00000283263, CBLN3, GDAP2, ENSG00000228432, ITPK1,
ABCE1, DUSP12, SNORA40, AC007652.1, AC026471.4, EFL1, ENSG00000283202, ENSG00000274605, ENSG00000271128, HSPA1A, POLI, DEK, RHOB, CC2D1A, LINC00492, DGUOK, ARF3, MCF2L, BICRAL, AL136115.1, PCSK7, ENSG00000245059, ALDH3B2, FAM111A-DT, LPP-AS2,
UNG, ENSG00000227233, TLCD1, HK3, ARPIN-AP3S2, NEURL2, ELAVL1, ANGPTL8, CCDC107, PPP1R3E, FCAMR, RBM26-AS1, FAM86DP, CFAP46, ZNF613, DPF1, LOC124900431, SBNO1-AS1, PITX3, KYAT1, CHMP3, HSPA8, COIL, CORO7, MAPRE2,
POFUT1, KDM2B, FHL1, SNORD4B, ENSG00000259675, ENSG00000238266, ATP6V0E1, COL12A1, HK2, ENSG00000270504, SLC5A3, MAPT-IT1, ERP27, C2orf42, AC025539.1, SRCIN1, AHR, HSD17B7, RPL3P4, AC022364.1, CLEC2D, DCP1A, ATXN7L3-AS1, AC114501.3, TRAV33,
RPL5P7, AC084871.1, PYGB, CACYBP, AMZ2P1, TRBV8-1, RIPK2, MDK, ARHGAP32, ZNF141, ERCC6, ZFP36L1, SLC61A1, MIR3649, WDR86-AS1, ZNF213, PPP1R13B-DT, AL022724.2, OSBPL10-AS1, AC092807.2, DDHD2, GPR37, AC092117.1, TCTN2, PDC,
PIP4K2A, MED21, AC025752.1, CRY1, GALNT1, TMED9, SLC7A7, ENSG00000239332, ENSG00000264289, FAM50B, SERPINA6, EIF6, UCA1, ENSG00000283653, YWHAH-AS1, SNAPC2, RPS15A, WDR1, SLC4A7, ENSG00000218976, LOC105369558, KIF9, GALM, NR6A1, FGFR4,
GPX8, GABARAPL2, UST, PTPRK, ENSG00000267282, HLA-H, ENSG00000233117, LOC105374796, GRIA2, MAPKAPK5, ENSG00000228917, ENSG00000248050, ANKRD13A, SUCLA2-AS1, IFRD1, RPL8, HTATIP2, THAP11, SYNJ2BP-COX16, NBPF12, LY75, ACTMAP, HNRNPH1, AGGF1P8, TRMT44,
SERP1, ABRAXAS1, RAPGEF6, TEX15, SLC9A3P2, snoZ196, AOPEP, TRIM13, CLDN22, AK5, C1QTNF7, FAM135A, MIR4733, ATG14, MTRF1L, TMPOP2, B3GALNT1, RBBP6, ADAMTS14, ENSG00000259700, PNRC1, ENSG00000246263, OOEP, LINC02265, ST13P12,
Z99774.1, C4BPA, SAG, GPR158, ZNF428, ENSG00000271631, LARGE2, MRPL55, SERPINF2, RSPO2, WNK1, SPESP1, ENSG00000269403, ENSG00000219163, MYO19, MTPAP, AL121672.1, ENSG00000248577, CHAC2, SLC8A3, KRTAP5-2, CER1, AC008440.3, RNU6-919P, NRIP3,
AP001432.1, THNSL2, RPL14, AC090360.1, AMBRA1, ENSG00000255045, RCOR3, LRP4-AS1, ENSG00000232546, SSB, R3HDML, MON2-AS1, ODAD3, BOLA2P3, AC007375.3, WWTR1, ZNF703, RNU4-11P, LINC02872, ZNF324, AC116312.1, PHF21A, INCA1, KCNQ1, AC105935.2,
UFC1, TARS3, GMPR2, PMAIP1, APOBEC1, GARNL3, RPL15, S100B, AC004053.1, DNAJC1, RNF146, MIER2, ENSG00000115239, ENSG00000273654, AC144836.1, SLC25A12, PCYOX1, LRRC8D, GCNT3, SCAT1, ZNF385C, ENSG00000226239, IFRD2, AC008438.2, ZNF384,
FLVCR2-AS1, ENSG00000244301, NECAB2, ENSG00000224086, CYB5D2, RRM1, ARPC1A, ENSG00000225730, HSD17B3, ENSG00000259577, ZNF682, NR3C2, TOM1L1, TLCD5, RNU6-1299P, ZMAT3, SLC39A10, BNC2, RIN1, CCDC148, TAFAZZIN, CAPN12, POC1A, ENSG00000225416, NR4A2,
HIKESHI, PRSS36, MEX3B, AC135457.1, TRA2A, GOSR1, LONRF1, AC092171.4, RPL12, RRAGC-DT, PIK3R1, ENSG00000268892, RTN4RL1, BCAT2, VMO1, NYAP1, ENSG00000233868, SNORD114-20, ENSG00000254780, SMARCA2, ENSG00000146521, ESRP2, CALM1, SF3B2, GIPC1,
COX6B1, PRPF19, FLJ46284, HMGXB4, AL365356.4, INTS15, LOC100129434, MRPS15, ACD, RASSF5, TRDMT1, GMNC, LYSMD1, RNU6-910P, INSIG1, ALDH1L2, AC099329.1, EHD4-AS1, ETV4, AC023906.3, CARMIL1, SLC26A6, ZFHX3, AC126178.1, CYB561A3,
SIRAL2, RMND1, MST1R, PRR29-AS1, FOXO3, GDF6, ENSG00000231799, ENSG00000273541, CALD1, POLL, RFX4, RNA5SP303, SEL1L, TGM1, COA1, MYO9A-AS1, DCAF8-DT, ZBTB6, KCNQ1OT1, TSSK5P, LAD1, AL121890.5, ENSG00000237073, SERTAD4, ANLN,
TPGS1, NR3C1, SERINC5, EPS15L1, MNMIP1, CCDC50, WDR46, SNHG7, AC008687.3, RNU6-176P, MIR3195, ENSG00000237438, SSBP3P4, NXT1, SNORD15A, ERV3-1, MIR7111, MAF, PPIL1, SS18L2, ATP6AP1-DT, AL353747.2, SHISA5, AC091133.1, MARCHF4,
CZIB, FDX2, ENSG00000283627, HSD17B12, ENSG00000264300, SLC7A2, PDCD6IP, CIZ1, ISY1-RAB43, JPH1, AC022400.4, ENSG00000223475, MYO1B, LIN9, RGL3, POLG2, MT-ND2, PTPRC, L3MBTL1, DNAAF9, PHYKPL, NHSL2, AC105206.1, VAV2, AC068389.2,
HOMER1, KLK8, YWHAB, PPP1R2, NDUFAF3, NOSIP, PGM1, U91324.1, ZNF337-AS1, PRRT3-AS1, TTLL9, CC2D2B, ENSG00000258186, ENSG00000237945, RIF1, GATD1, ENSG00000269139, C9orf43, RAB11FIP1, VAMP7, AC122138.1, MIR1299, LOC102724087, INTS12, CLDN8,
MACROH2A2, SRR, ENSG00000253695, LOC645266, ENSG00000279859, RNU6-380P, BRD9, DNAJC30, AL031587.2, NME2, ENSG00000231747, TOB1-AS1, LOC105372143, RHPN2, PUM2, TECPR2, TULP3, SAP30L, TGILR, ENSG00000228643, CCDC92, RPS20P9, LINC01293, AC013553.3, AC005486.1,
ENSG00000279982, CEBPD, PHF1, CLN8, PRIMPOL, LRRC37A6P, ENSG00000251396, TMEM123-DT, LHFPL7, FANCA, PRRT3, AC008735.2, ZNF271P, ANKDD1A, SPRYD7, PGBD2, ENSG00000239881, AP006565.1, AC015845.2, ZNF692, ENSG00000267047, CLK4, SYNGR4, FXYD6-AS1, ZBTB1,
SLC60A1, ADAM10, CSF2, LRRC37B, PCAT7, AGT, CNGA3, MIR6835, NIBAN2, ENSG00000258881, AL157400.3, DHRS4L1, ENSG00000279378, BSDC1, ENSG00000236008, BTF3, ONECUT2, RNF19B, COL6A1, EGFR, TOP2B, SMIM30, ENSG00000277602, DYNC2LI1, PIERCE2,
PPP1R37, ARHGAP4, C18orf32, ENSG00000253784, LOC124906712, LOC107984948, EPM2A, RGS4, SDE2, MEF2A, RRS1-DT, RUSF1, AC092354.1, NQO1-DT, MIR3944, PCDHB8, GTF3C3, PRDM10, AGK, RN7SL217P, RPS27AP4, ATP7B, TRIP10, NSMCE1-DT, RPL7AP74,
ENSG00000229785, EHMT1, E2F5, UBE2J2, FBXL13, PRPF39-DT, IFFO1, SNORA78, ENSG00000266905, NOP53, POMT2, PPP1R12C, RC3H2, MOB4, ENSG00000257488, RNF207, AC004691.1, CLDN4, ENSG00000240163, IGLV1-36, AL157871.5, MIR6076, WWOX, SCNN1D, MIR548AW,
EIF4EBP2, ZNF527, AL360182.2, ALDH18A1, ENSG00000260774, BISPR, AC064807.3, SMIM10L1, ENSG00000213904, LINC02098, ATP8B4, MRPL46, BOK, FAM117B, ENSG00000280217, GOLGA7, IRX3, MTFR2, MISFA, CD55, PGBD5, ZFYVE16, COX15, ULK3, LAMA1,
PRPSAP1, DNAJC27-AS1, POLD2, IGFBP6, SERPINA10, ENSG00000273259, RPL22, ENSG00000250770, FBXO46, PMF1-BGLAP, PRRG2, Z82244.1, TSKU-AS1, CAP1P2, DUSP3, CSTF3, ATP2B1, SRBD1, PQBP1, ENSG00000225511, AJM1, ENSG00000258503, TYMP, PITHD1, SIAH1,
ACTN1-DT, RNU6-316P, ENSG00000233723, TFG, KIAA1755, STK10, ERMARD, LINC02547, PPEF1-AS1, NAA16, TBC1D8, LOC124900454, TMEM245, DIMT1, TP53I13, H2BC21, SLC25A6, ENSG00000232298, SEC22C, DNAJC27, MTM1, ENSG00000272869, AP001619.1, AC103739.1, AP5S1,
LINC00589, PCNT, ENSG00000249623, RPL10P12, EIF5, LOC105378464, CATIP, C6orf120, ENSG00000253320, ENSG00000236514, DNTTIP2, STX5-DT, ELOF1, FUT6, TMEM248, KLK10, ACP2, ENSG00000253234, RGN, LOC124900557, ENSG00000273345, ASH2L, ASGR1, ANKRD23, ENSG00000240231,
DSG1-AS1, AP3B2, AURKAIP1, LINC01271, ST20-MTHFS, TNNC2, E2F1, LOC105370061, ACIN1, RNGTT, C9, SRRM3, NXN, AC090150.2, AC016907.2, ENSG00000253439, MYO9A, AL513211.1, WDR54, APLP1, SEC31A, SAMD3, RPP21, AC008115.1, XPO4,
ENSG00000271500, MRPL1, CDK5RAP1, ZNF239, FAM162A, RAC3, SNRNP35, RAG1, H2BC4, NIPSNAP2, AC108752.1, GSTCD, ENSG00000280082, RNU6-939P, ATP2B1-AS1, ENSG00000255899, GPR146, DENND1B, CASP10, IFT80, ENSG00000279644, ADGRL2, SPEN, AP004550.1, GNG4,
LONP2, CALR, ARFGEF1-DT, ENSG00000254812, EMC10, YWHAZ, EPCAM, VWA8-AS1, MAPK9, TWNK, ENSG00000271849, ACTG1, XRRA1, SNUPN, ENSG00000271049, SANBR, CUL7, ZNF593, SDF4, ANKRD9, FAM50A, APOLD1, DRC12, ZFYVE1, ABCC6,
KYNU, FBXO6, LBH, RDH11, ANKRD10, ENSG00000242162, RPL37A-DT, GUSBP11, AC133919.2, LOC100131496, PSMG3-AS1, TFAP2B, RAD1, KSR1, RTL10, ENSG00000261514, CD109, ENSG00000231856, ZNF446, TAX1BP3, AC027801.1, PARP8, MYLK3, SRCAP, RPL21,
METTL18, CDK19, C1QTNF6, LINC02289, RPS20P6, SLC16A8, HNRNPA3P12, ITGAV, STK25, DUSP29, H3-3B, MTF1, AL020994.1, ENSG00000227398, NCKIPSD, ENSG00000203497, RN7SKP193, VGLL3, ATG13, ENSG00000272741, LINC01600, ERICH6-AS1, HLA-DRB6, PINK1, VPS28,
SETD5, RNA5SP333, AC068418.1, HTT, RBPMS, AC006116.10, ENSG00000258230, C16orf46, PSMC5, NSD1, SDK1, ZNF624, PUF60, KIF1B, ENSG00000236818, RPL4P6, TRAV30, DLX4, MIR22HG, CCL20, CDIPT, HNRNPA2B1, RNU7-26P, ZAR1L, NBN,
EXOC2, SMAD5, SMIM12, PVR, FOXO4, PWWP2A, TRAPPC2, RNPC3-DT, IQCH, GTF2E2, ENSG00000119812, USP37, MBP, PAN3, COLQ, RPIA, CTSB, TRAPPC8, MYD88, EGLN3, DLG3, GALNT17, LINC02029, LINC02093, MSL2,
ZNF552, UBXN2A, PITRM1, ENSG00000235790, TOB2, AC013509.1, AC090109.1, KIFC1, RN7SKP11, AC011840.2, TPST2, NACA, AC063962.1, C8orf34-AS1, AC009522.1, AC020558.1, ENSG00000260714, ENSG00000271200, AC018690.1, HDHD5-AS1, CMAS, ENSG00000213959, TOLLIP-DT, IGF2BP3, ENSG00000273340,
AP000640.1, CSTA, TMPRSS4, ENSG00000277142, UFM1, LINC01914, LINC01829, TENT5C, LOC100422188, CLTB, ENSG00000273721, GCNT2P1, MTNAP1, HEXA-AS1, RN7SKP114, ATP5MG, GPNMB, PIK3CA-DT, MIR3939, LINC02762, SMG8, LINC02843, GJB7, FMO1, REXO4,
NFKBIZ, PPP2R5B, ENSG00000182257, ANKRD35, PSMG3, CORO7-PAM16, RNU5F-1, C2CD4A, GGNBP2, ZNG1C, LINC00703, ZNF25-DT, ENSG00000234350, CUL5, ORC3, GRAMD1B, AL157904.1, FAM107B, WSCD2, LRP8, AL023693.1, NBPF1, HSPB2-C11orf52, ENSG00000277427, FAM117A,
ITIH1, VIL1, ENSG00000257668, SLC25A3, MCUB, AL592430.2, RNPEP, TREML1, CA11, SNORD70B, RGMB, PLIN2, ENSG00000238123, ALOX12B, GPC5, ZNF45, ADD1, LINC01234, DLG5, RAD51-AS1, APCDD1L-DT, PTMS, TCOF1, CHILL1, BNIP3P29,
KIF2A, IQUB, PSMB7, S1PR1, ENSG00000283623, ZNF879, RECQL5, FGF21, AC013762.1, DNAAF1, ANKRD33B, SPA17, ENSG00000280893, LURAP1L, ATL2, JAK1, CAPN15, DHODH, MAGI2, BEGAIN, PLAC1, DUS3L, TUBB3P1, TCFL5, BTG2-DT,
BSG, ZMAT1, ENSG00000279965, DIPK1A, UBQLN4, MYOM1, GOLM2, FHL1P1, SUPT4H1, ENSG00000277957, ENSG00000223473, SP5, ENSG00000247317, EPS8L1, TTC3, GTF3C2-AS2, CHCHD6, LOC101928924, MIR7973-1, SKAP2, CFAP418-AS1, RNU6-798P, ATF6, AL591845.1, MT-CYB,
PTRH1, BCL2L12, LINC02080, ZNF408, AFF4, ZNF420, DLGAP4, KANK2, ENSG00000218996, ZNF561-AS1, PIK3CB, ABTB3, NPEPPS, SERPINB13, ENO1, KRT8P36, TBC1D17, SAFB2, GFRA1, HNRNPU, METTL4, AP003419.2, TNIP1, COMMD10, SPRYD3,
XIST, MAP4K4, MN1, TIAM1, SFXN1, SNORD50B, HLCS, MED24, ANKRD6, NOP58, ENSG00000254310, GDF5, GABRB3, LOC101929269, LCA5L, OVGP1, METTL2B, MSRB1, FLII, MFAP1, SNX7, ENSG00000226242, TRPV6, ENSG00000260404, CD81-AS1,
PHF10, OSGEPL1, SNX13, BRME1, ENSG00000238231, NEDD4L, ACSS2, CLDN3, SCN8A, ENSG00000273701, RPL34-DT, HOXB-AS1, BPIFB1, AC006159.2, AC010976.1, AC137834.2, ADSL, SLC35A3, DIP2B, EXTL1, RBM17, LAT2, CDK6, ENSG00000255835, C8B,
MARCHF8, ENSG00000228933, AC007378.1, POLR2H, LTO1, MTR, SESN1, TMC1, ENSG00000224826, ENSG00000259867, PRDM2, ENSG00000257191, ENSG00000221514, ZNF214, OR9G1, ENSG00000267402, BRWD3, RNF19A, DEF8, CCDC86, MCTP2, LINC02719, MIR4515, RNU6-822P, SMTNL2,
HMGCLL1, LINC02381, PSME3IP1, AC026785.3, ANXA7, GPSM3, AC011450.1, RPL26P8, KIF3B, TMEM169, RAB24, ENSG00000272888, LINC02247, MIR4311, TIMM44, DDX31, MAD1L1, MICA, SIK2, LINC02292, ENSG00000259132, CHURC1-FNTB, TRPC2, ZNF254, TSEN54,
TMEM11-DT, ABCG2, ROR2, PTOV1-AS1, PTPN18, TOP3A, AC084398.2, LSM1, SNAI3, HDDC3, UNC119, SART1, AC015802.5, REXO2, PPP6R1, LOC93429, ZNF549, YY1AP1, NTAN1, TSSC4, ANXA3, ENSG00000214826, MLYCD, CARMIL2, ENSG00000184012,
STRN3, LOC105371956, DIAPH1-AS1, PHC2, CYB5D1, SLC24A1, ANKS6, ENSG00000268279, CCL28, ENSG00000250264, ENSG00000248740, RPL36, UBL4A, KIF16B, ENSG00000280054, ZDHHC2, CCDC169-SOHLH2, AL157392.4, ENSG00000216378, AL359636.1, ENSG00000250602, ENSG00000224579, PWWP3A, KDM5B, ENSG00000272164,
STX19, INHA, RFWD3, ENSG00000233118, LARP1B, ZNF616, LINC02984, AC242842.1, ALG5, ENSG00000260057, ENSG00000250282, GFUS, AL020997.2, ENSG00000227492, ENSG00000280362, HYOU1, MOB3A, NRF1, ERAP1, STRIP2, NAV2, LATS1, CCDC91, TM2D1, ENSG00000196605,
SNRNP200, RPL17P36, ENSG00000279235, CSGALNACT1-AS1, RAB11A, CELSR1, AC008622.2, AC121338.1, RNF185, LOC105379224, ENSG00000275011, DCTPP1, RBBP5, HISLA, SERTAD3-AS1, SDHD, LINC02826, ZBTB21, FOXP2, ANKRD55, RN7SL582P, PRNT, ARNT2, APBB3, AC144450.1,
SSR4, AC080013.5, MAP2K3, ESCO2, AOC3, LRRC49, AF131216.4, ENSG00000223546, COQ3, CACUL1, MEST, FBXO7, CDC42SE1, WDR35, ZNF530, TUBA1B, GPR4, RPL34P12, HOXD3, RPL21P42, GSDMA, MSH5-SAPCD1, C6orf52, GFM1, LRRC47,
LINC00173, ENSG00000223528, MCRIP1, MSI1, AC026780.1, DKK1, NCR3, ETV6, AKAP1, WNT7B, AL353152.1, MYC, MAU2, BPHL, DYRK4, MIR3161, RHOF, LATS2, NAGPA-AS1, PSTPIP2, RNASEK-C17orf49, UQCC6, GRHL2, CCDC180, RBM5,
SMYD5, ZNF467, RNASEH2C, RXYLT1, NR5A1, ENSG00000279908, SLC25A4, ZNF180, ZSCAN2, Vault-3, PARP1, LINC01537, ENSG00000139323, RASAL1, CYTH3, ZSCAN21, MYH7B, AC120349.1, ZBP1, MEX3C, ENSG00000272617, GPS1, CTCFL, SNTB2, NET1,
C11orf71, SERPINA12, AP001625.1, GRSF1, ZNF101, LRRC52-AS1, GC, ACACB, ARK2C, F10, BSCL2, ENSG00000270149, TMEM212, SOAT1, DPEP3, RILP, SLC12A5-AS1, TLK2, AC087239.1, THAP1, TRAV32, WT1, GFI1B, AC099329.2, CDC14B,
SNX4, AC090826.2, DNAJA4, NGRN, HNRNPUL2, AL157400.5, OPN5, AC026740.1, LOC105373974, CNTN1, BAK1, PAFAH2, SMIM2-AS1, FIS1, MT2A, UBE2H, MIR4326, VGF, PPM1F, IFNGR1, LNCMB1, AC022509.4, TMEM45B, ZNF827, ARHGAP29,
GFER, CLIC1, F2, LINC00685, LINC03125, AC100810.3, PHLDA1-AS1, ENSG00000270500, PYCR1, HSPA13, GRB14, BAX, MUC13, SEC61B, SLC12A7, ADGRE5, SMIM10L2B, PPP1R3F, AC007405.3, SNORD54, PDGFRL, DTX4, FGF14, SPTSSA, GINS4,
MAP7D1, ZUP1, ABCF2, SCLY, NDUFA3, LRRN1, SIDT1, SURF4, MCM3AP-AS1, COX6B1P6, AL392046.1, TTC7B-AS1, GXYLT1, RNA5SP448, AP005264.1, SYCN, LINC01275, GALNT7-DT, ENSG00000259788, EDNRA, SLTM, LANCL1, BLOC1S1, GMEB1, PRPF38B,
GOLPH3, AC104564.2, ZNF407-AS1, RNU6ATAC14P, ENSG00000218499, ENSG00000228242, TMC7, BAG5, TBC1D12, ZNF274, AL160408.2, LOC101929566, AC074194.1, EIF2AP1, CFAP90, CNN2, ENSG00000272250, LOC101929270, TTC16, PALLD, MGST3, DCN, SLC25A37, ARID1A, DLX1,
STPG3, GALNT11, ZNF761, AGRP, PHF23, SETBP1, AL034548.1, ENSG00000233124, RLF, MAP4K1, ENSG00000225940, CAVIN1, MIR7155, SZT2-AS1, ENSG00000266994, CERT1, WDR43, AC004817.3, SLC44A3-AS1, RPL7AP4, LINC03152, AL353708.3, A1BG-AS1, SF3A3, FBXO27,
DPY19L3-DT, FPR1, MICAL1, AC009107.1, ARL13B, SH3BP2, ENSG00000226396, KRT80, EEIG1, COPS6, LINC01016, INMT-MINDY4, ENSG00000170919, DOT1L, PSMA6, ENSG00000227910, CCDC102A, CXCL6, ABCB7, SPATA31E1, TMT1B, GAS2L1, LOC124900530, MPV17, ZNF175,
PCDHAC2, ZNF439, PELO, TNNC1, MCCC1, AC103876.1, DOP1B, EYA2, KAT6A, IER3, ENSG00000256377, BX470209.1, FAM66B, PLA2G4B, ZNF77, SENP2, ZNF14, ZMYND12, REV1, AP5M1, PRM2, TAF13, SNORD2, TUBB3, AATF,
PPP3CA-DT, SPRY1, AC017048.3, WDR91, MIR6874, AC005828.5, SPTAN1, DDX46, ZNF559, EXOSC4, YWHAE, ENSG00000238042, ADAM5, ALDOA, ODAD2, MTOR, TBC1D32, SPIDR, CD63-AS1, MIR4664, BMERB1, RNU5E-4P, KRTAP3-1, ENSG00000280115, RSAD2,
TIMM10B, PLPPR2, COSMOC, AC092119.3, RF02164, CCDC28A-AS1, ENSG00000266969, FDXR, MRTO4, AZIN1, TET2, LINC00323, ENSG00000267280, ATP5MGP3, SPON2, OR11L1, TMEM170B, LYRM9, HSBP1L1, AL137802.2, TMEM223, ENSG00000219682, SCIN, SH2D7, TRBV12-3,
RAD21L1, ELP5, WDPCP, AC068385.1, ENSG00000259164, NFRKB, MAK16, ANKRD16, LINC02293, MIR3926-2, GTPBP6, ENSG00000237669, SP140, RN7SL778P, AL589990.1, CENPM, C4orf33, PTPN13, ENSG00000255054, TSLP, SEPTIN7P2, KIF26B, RBP7, ENSG00000235338, SEPTIN7P13,
LIN7A, PPP5D1P, MIR1288, GSPT1, OSBPL1A, MOGAT1, AC134772.1, PSME1, AMT, ZFAND2B, LRRC75B, EREG, LSM6, RNU5A-1, AP002478.2, STON2, DIDO1, MRPL10, URI1, ENSG00000274075, NOL4, ZCCHC4, LEFTY1, LOC124902477, FOXF1,
ANGEL1, ENSG00000225205, PPARA, AC016773.1, PSMD2, SKA2, ENSG00000279237, AL137230.1, DRC10, PIGB, NTPCR, TBC1D28, TM2D2, STAMBP, CES1, AKR1D1, UBE2B, LINC02389, SBDS, SDF2L1, ADAMTS15, ECI2, ENSG00000267653, SLC1A5, AP001160.3,
CDKL1, PIAS3, SLC17A9, RPS24, LINC03013, MPC2, CMTR2, NR2F1, ARPC2, Z99943.1, LINC02305, CHCHD3, EGLN2, FAM111A, ADARB1, APPL2, DDX1, ENSG00000224441, RNA5SP499, C11orf16, ENSG00000226553, SMARCE1, RNU6-1222P, MASP1, EIF2D,
EPB41L2, MLST8, ABCA4, PTGER4, RTF1, KAT5, ENSG00000259856, PLCXD2, NUDT17, ENSG00000260174, ENSG00000280287, LINC01909, MATR3, POLG-DT, AC010761.5, SNX30-DT, QPRT, AC005332.4, LDAF1, ENSG00000271698, SMPD4, EFHD1, ENSG00000262772, APP-DT, MIR4479,
ZSCAN18, HMGN4, AC134312.6, PRICKLE4, BICDL2, IQSEC1, RAB3IP, ENSG00000228065, ATP6V0D1-DT, ENSG00000259228, EML5, CCT6P1, PUSL1, ZNF205, MSANTD3, RPL21P116, TAF1B, MRPL9, SPRY4, UBE2O, VPS41, AC091962.1, TSLIG1, GCDH, DDX43,
RPSA, DDX5, RNU6-833P, NOL6, ENSG00000253047, RNF217, SERPINB2, ENSG00000260081, ARHGEF4, NIPAL1, RASL10B, ERLN, ENSG00000279825, NCK1, ABRACL, EEF1A1P45, MIR548Z, LINC02724, ERMP1, ENSG00000271538, ZNF134, TACR3, LINC01762, NEO1, HRC,
SNORA28, CBX8, NDUFS4, MIR6508, AC022201.2, ENSG00000267084, LOC105369885, AC104794.3, ENSG00000178636, SEPTIN9, ENSG00000278144, RASGRF2, MCM7, PSMC1P8, CDH11, MIF4GD-DT, SYNE2, RPL7L1P8, S100A2, CXADR, AP001266.2, SMARCA1, ENSG00000245910, MED25, AL160291.1,
IGFL4, MBTD1, ATG9B, PLEKHO1, DIRAS2, AKAP10, CRTC3, TMEM150A, ZKSCAN8P2, ENSG00000223635, PEX13, TRIM55, BRCA2, NAGS, TXNDC15, ZNF699, SERPINB1, TMPRSS15, PARD6A, ANKRD13C-DT, VCPIP1, AC091979.2, DYNLL1, PARP9, ENSG00000279156,
LEPROT, MED10, AL138966.2, S100A13, ENSG00000188399, RUSC2, PLAAT5, AC092279.1, ZDHHC11, NDST2, BTRC, VN1R38P, PGGHG, UBE2Q2P1, CYB561, RN7SL587P, MYCBP2-AS1, SLC25A29, TBX15, ATP5MC2, RPL14P3, PGBD1, LINC-PINT, DGCR5-1, SEC24A,
DNAJA2-DT, AP001007.2, VAMP4, HTATSF1, CPS1, AOC1, DAGLB, CALM3, MIR4280, RNU1-31P, NUF2, GSTA1, TXLNG, BAG1, HEATR1, POLE2, TMEM18, RFT1, SMIM14, LOC105373440, ZFP82, WDTC1, SLC25A51, AC008957.3, AC072062.1,
GFPT1, LINC01255, ENSG00000271443, ALYREF, CARD11, VPS33A, PMPCA, WDR33, EMC1-AS1, RB1-DT, PHTF1, PAXIP1-DT, POLR3G, AC104187.1, RPS29P26, SMG9, ENSG00000254010, ENSG00000228082, SLC5A6, H3C6, WSPAR, ADGRF5, MBTPS1, MMP14, DMAC2L,
LINC01982, ZNF142, LINC00877, RAB2A, SAMMSON, OVOL2, ENSG00000272662, FAM241B, ENSG00000259404, GPR3, AP3D1, ENSG00000260219, PRR5, NDFIP2-AS1, HTR6, CLN6, AL161668.1, RAB33B-AS1, GNL2, DNAJC19, ENSG00000251680, FAR1, AL683807.2, COPS3, OTULIN-DT,
ENSG00000283332, UBC, ENSG00000244541, ZRANB3, PEX3, FOXP1, PFKFB4, LINC00261, JADE1, OIP5, AL160411.1, GNAL, MZF1, LSM3, ENSG00000260992, ARHGAP31, TRPM7, GJB6, FAAH2, ST8SIA5, KPNA1, SUCLA2, LOC124903567, BCAP29, LOC101927143,
SDHAP4, THRB, ENSG00000228589, LINC02875, PRP4K, MTND4P6, DCAF17, RPS26, ANKRD46, MLH1, CRY2, ZNF91, ENSG00000279592, DEFB124, CLCN2, TM4SF4, AC104964.2, FAT1, AL161640.1, DHCR24, ENSG00000273249, GJB1, MDN1, BBC3, GLYR1,
AC108097.1, ENSG00000274922, AL031432.3, WWC2-AS1, ANKRD11, ENSG00000196096, CFAP70, NKTR, PKP1, AC087518.1, ZNF570, GTSE1, ENSG00000283549, PEG10, MIR4727, PCGF3-AS2, DCXR-DT, DRC9, LOC112268411, TIMM13, MIR3681HG, AC092675.1, ENSG00000203804, MED15P9, ENSG00000214999,
MMD, CABP1-DT, VPS13D, ENSG00000275461, LINC00242, DPY30, RNF141, DIPK2A, ZFP30, GRIA4, SPMIP10, FAM168A, EMP2, AC026803.1, ENSG00000246100, NUP93, TRIM4, SUSD1, URB2, LRTM2, RNU11, ENSG00000257345, RNU7-74P, ENGASE, ENSG00000237074,
RBM45, PCBP1, LOC101927557, SESN2, ITSN2, SP1, TMEM260, NOB1, ZNF292, RUVBL2, AP005899.1, TMEM14C, ATXN3, ENSG00000228274, AFG3L2, AC012313.9, ZFYVE28, TCHHL1, ENSG00000168852, PTDSS1, PANDAR, DNAL1, TMPRSS13, B4GALT2, BIK,
IFNAR2, PIR, AC116025.2, ANKS1B, PPA2, AC044784.1, XDH, AL592402.1, NICOL1, HOXA10, DCAF5, ENSG00000255568, P2RX5, MT-ND1, GPR108, ENSG00000259560, MT-TI, RESP18, CHI3L1, ITM2C, LONP1, MTAP, CNOT2, AC002069.2, C9orf72,
ENSG00000257252, PPIC, LOC101927572, KLF11, FAM135B, SLC2A5, PI4K2A, RERGL, DNAJB13, C1GALT1C1L, CYBA, CTSV, LINC01623, RRS1, AC083880.1, LEF1-AS1, ENSG00000276538, ENSG00000255050, AL360268.2, ENSG00000236677, ADCY6-DT, HOXC10, DCAF6, SIL1, ZNF573,
RIMS1, IGSF1, KCNAB2, HEATR5A-DT, DAAM1, ABL2, FAHD2A, ENSG00000265758, AL035701.1, PLXDC1, ENSG00000248101, HIF1A-AS3, ENSG00000235316, LINC01010, SLC30A5, LOC101929609, ANKRD53, SOX7-AS1, ENSG00000262831, SMAD7, CEP170B, GPKOW, MCOLN1, OST4, ZNF512,
THUMPD3, IGHV4-34, BRI3BP, MIR4634, NAA35, SEC24B, RSU1, ENSG00000237141, SETDB1, RN7SL170P, ENSG00000280302, POLR1B, SV2C, SERPINE1, SHLD3, SHQ1, PRIM1, IL6ST, CCNI, PAQR5-DT, MFSD2B, ISM2, CBR3-AS1, FBXW2, AC008406.3,
PAWR, PRKCH-AS1, PTHLH, AASDH, LINC01567, BLTP3B-DT, COXFA4, RPS27A, AC007513.1, WDR77, ADGRV1, SNX17, ENSG00000213310, ENSG00000258633, PTGR1, AC023302.1, LDLRAD4-AS3, DIMT1P1, CHD8, MAPT, ARFGAP1, ENSG00000259899, KAZALD1-DT, MDFI, NCBP2L,
DST, FAIM2, TMED1, XTBD1, PPP1R16A, AL139120.1, NFIX, AC005972.3, RPL32P3, MIR583, RASA3, PEBP1, LINC01553, OLAH, PCBP2, AL353581.1, C11orf91, RCN3, ENSG00000234811, PRELID1, FBXO17, TRMT6, NIPSNAP3A, MIR199A2, METTL25,
PTPRM, ACBD7, AC024581.1, ENSG00000205361, LINC00667, PCED1B-AS1, ANKRD20A5P, INPP5B, BPTF, MIIP, AC011601.1, ACAP2, SELENOT, INAVA, TM9SF3, SH3BP5L, NDUFA10, MT-ATP6, KMT2C, SEC14L2, C10orf88, MICALL1, ROBO1, OFD1, ZC3H4,
CHD9NB, LY96, SPAG4, ENSG00000244743, ENSG00000217372, PTX3, SP4, ZSCAN29, AL356310.1, AC087588.2, PRRC2B, CARTPT, NDUFAB1, SLC38A1, SNAP25-AS1, MRPL33, RN7SL353P, RNF111, OXCT1, UGT2A3, YTHDF2, RNA5SP139, PXN, LAMTOR3, TMEM72-AS1,
CIAPIN1, SCAT2, FAM43A, SLCO3A1, CLIP1, ADAT2, KDM1B, PCDHGB9P, MIR124-1HG, ENSG00000231079, IKZF2, RPS18P4, ATP2A2, AC114956.3, ELMO1, SCTR-AS1, RRM2, UBIAD1, ENSG00000229324, AC008667.4, AC012409.1, EIF4ENIF1, HECTD4, SNHG5, CLTC,
ZNF532, TK2, MYOF, AL139246.5, C19orf53, NDUFAF4, VAMP8, CSNK1A1, AVPI1, ETS1, MLF1-DT, APOF, GRN, POF1B, MZT1, MIR5694, GABRE, DNAH12, AC100778.1, SLFN5, KRT18P67, EVA1A, LINC02352, ATP1A3, EPN1
